GO term: arylamine N-acetyltransferase activity
Species: Xenopus tropicalis
Database: Gene Ontology annotations
Description: Catalysis of the reaction: acetyl-CoA + an arylamine = CoA + an N-acetylarylamine.
Identifier: GO:0004060
Parent terms: is a N-acetyltransferase activity
Aspect: molecular function
Evidence codes: IBA biological aspect of ancestor; IEA electronic annotation

Genes annotated directly (1):
- XB22062350 (provisional ortholog of N-acetyltransferase 2): enables, IEA; IBA
